Organism: Homo sapiens
Source: DisGeNET, all sources
Class: Neoplastic Process

Score 0.1 to 0.3 (26):
MMP2, SNTB1, ANKRD17, CNTN4, CCND1, CDKN2A, CYP1A1, EGFR, FHIT, GRIK2, GSTM1, GSTT1, IL10, MTHFR, PIK3CA, PIK3CB, PIK3CD, PIK3CG, PTGS2, TNF, TP53, VEGFA, SAMD4A, RASGRP3, HPGDS,
PREX2

Score below 0.1, mostly text-mined (708):
IL6, CXCL8, MT-CO2, XRCC1, CYP2E1, EGF, GSTP1, CXCL12, MTCO2P12, NAT2, BCL2, MMP9, MIR21, HIF1A, IL1B, MDM2, SLCO6A1, GSTK1, MIR31, H3P10, ALDH1A1, CA9, CASP3, CASP8, CD44,
CDH1, CTNNB1, ERBB2, IFI27, MMP1, TGFB1, TP73, XRCC3, CXCR4, CIP2A, ARHGAP24, DNAJB7, MIR146A, ADH1C, AKT1, ATM, CDKN1A, DSPP, GSTM2, IL4, IL18, LCN2, MMP7, NOTCH1, OGG1,
MAPK8, PSMD9, SOX2, RECK, ZNRD2, DCTN6, TMED7, SLC12A9, TICAM2, TMED7-TICAM2, H3P23, PARP1, AGER, FAS, CD36, CDK4, CDKN1B, CRP, CTLA4, CTSB, ACE, CTTN, ERCC2, EZH2, FAT1,
MTOR, FUT1, GABPA, CXCL1, GSTM3, IL2, CD82, MGMT, MLH1, MMP11, NFE2L2, NFKB1, NFKBIA, PAX1, ABCB1, PLAUR, MAPK1, PTEN, RARB, CCL2, SLC2A1, SLPI, TERT, TGFA, VIM,
WT1, XRCC4, KLF4, PDPN, KDM1A, MAU2, SIRT1, TLR9, ZNF582, MIR375, FASLG, BMP4, CASP9, CAV1, RUNX3, DEFB4A, DNMT3B, DPAGT1, EPHB2, FGF3, FOXO1, FN1, GRM5, HMOX1, HOXA10,
HRAS, TNC, ICAM1, IFNG, IGF2, IGF2R, KRT17, LEP, LEPR, FADS1, MET, MMP3, MMP13, MSH2, NNMT, NPM1, SERPINE1, PAK1, PCNA, SERPINB5, PLAU, PPARA, MAPK3, PTPN11, MOK,
S100A2, SDC1, SMARCA4, SPP1, STAT3, AURKA, TERF2, TIMP2, TIMP3, TRAF6, TWIST1, VDR, VEGFC, WNT1, XRCC2, ST8SIA4, CDK2AP1, TNFSF10, SQSTM1, MBD2, MMP20, CD163, PPIG, BCAR1, ANAPC10,
KDM5B, HPSE, MALT1, BTG3, RASSF1, FILIP1L, MMRN1, DKK1, HBP1, SGSM3, CD274, GDE1, WWOX, FBLIM1, AICDA, S100A14, GRHL2, LTO1, MIR184, MIR187, MIR203A, MIR211, MIR494, CDKN2B-AS1, DEFB4B,
ABO, ACTB, ADAR, ADM, ADORA2B, AGT, AHR, ALB, ALCAM, AKR1B1, ALOX5, ANGPT1, ANXA5, APC, APEX1, BIRC5, APRT, AQP3, AR, ATP2A2, ATP6V1C1, AVP, BCL2L2, BCL3, BID,
BMI1, DST, BRAF, BSG, KLF5, BUB1B, TSPO, DAGLA, DDR1, CALCR, CASP1, CASP4, CASP7, CAT, CBS, CCND2, CCNG2, CCNH, CD247, CD14, CD80, CD86, CD47, CD68, CDK1,
CDC20, FOXN3, CHI3L1, CCR5, COL4A3, COL10A1, COL11A2, KLF6, COX8A, CP, CPB2, CPOX, CRYAB, MAPK14, CSF2, CSF3, CSNK1E, CTAG1B, CCN2, CTNND1, CTSL, CYBA, CYP1A2, CYP2A6, CYP2D6,
CYP17A1, CYP24A1, CYP27B1, DACH1, DAPK1, DCC, DCN, GADD45A, DDIT3, DDX3X, SEPTIN1, DPP4, DSC1, DSG3, DSP, HBEGF, ECT2, EDNRB, ELAVL1, EP300, EPHX1, EYA4, ERCC4, ERCC6, ETS1,
ETV4, ETV6, F2, F3, F5, FABP5, PTK2B, FAP, FHL1, FOXO3, FLT1, FRA11F, FUT2, FUT8, XRCC6, GALR1, GDF10, GLI2, GLS, GLUL, GNA12, GP1BA, CXCR3, GSR, GSTA1,
MSH6, GTF2H1, HAS2, HAS3, HBB, HDAC2, HDGF, HGF, HLA-A, HLA-DQA1, HLA-DQA2, HLA-DQB1, HMGCS2, RBMXP1, HNRNPU, HOXA@, HOXA9, HOXB5, HOXB7, HSF1, HSPA4, HSP90AA1, HSPD1, HSPG2, HTC2,
IGFBP3, IGSF1, IKBKB, IL7, CXCR2, IL12B, IL13, INS, IRF6, IRS1, JUN, ANOS1, KIF11, KRT5, KRT13, LASP1, LCP1, LGALS1, LGALS3, LGALS3BP, LIG4, LOXL2, LTA, LTB, CYP4F3,
TACSTD2, MAD2L1, SMAD3, SMAD4, SMAD7, MCAM, MCC, MCL1, MCM2, MDM4, MFAP1, CXCL9, MMP8, MMP10, MMP14, MRC1, MYO1B, MSN, MT-CO1, MTNR1A, MUC1, MXI1, MYC, MYCL, NELL1,
NFATC2, NGFR, NHS, NME4, NOP2, NOS3, NOTCH3, OAS2, OAZ1, OPRM1, PAEP, PRDX1, PCBP2, SERPINA5, PDCD1, PENK, SLC25A3, PIM1, PIN1, PLA2G1B, PLG, PLK1, POLRMT, POU5F1, PPARG,
PTPA, PPP2R5A, PRKAA1, PRKAA2, PRKAB1, MAP2K7, PSMD10, PTGS1, PTHLH, PTPRR, PTPRZ1, PTX3, RAB2A, RAD17, RASA1, RELA, ABCE1, ROS1, RPE65, RXRB, S100A1, S100A7, S100A9, S100B, CCL3,
CCL4, CCL5, CCL18, SFRP2, SIAH2, ST3GAL2, ST3GAL3, SMARCA1, SOD2, SP1, SSR1, SSRP1, STAT5A, STAT5B, STATH, STIM1, SYT1, ADAM17, TAFAZZIN, TCF7L2, TRBV20OR9-2, TFRC, TGFBR1, TGFBR2, THBD,
THBS2, THOP1, TLR2, TLR3, TM7SF2, TMOD1, TNFRSF1A, TNFRSF1B, UMOD, NR1H2, UVRAG, VHL, EZR, VIP, TRPV1, WEE1, WNT10B, WNT11, XBP1, XPA, XRCC5, YWHAZ, KMT2D, PABPN1, ANP32A,
MIA, CHAF1B, AXIN1, AXIN2, CAVIN2, GEMIN2, IFITM1, TNFSF11, TP63, VAMP8, ADAM9, TNFRSF10B, NRP1, PROM1, PER2, MTMR3, SOCS3, GPRC5A, SLC16A4, SLC16A3, EXO1, SCAF11, BUB3, MTA2, CD83,
NHERF2, SLIT2, LONP1, COX5A, GDF15, TBPL1, BAG2, CXCL14, CLOCK, RIN1, KLK4, ISG15, TRAM2, HDAC9, KMT2B, ZEB2, CHAF1A, PDCD7, ACTR2, PSME3, LAMC3, AKR1A1, KLF2, SEMA3A, NDRG1,
HAX1, CARM1, SEMA4D, SEMA3C, CIB1, AGR2, CXCL13, PDLIM5, POSTN, KHDRBS1, CELF1, STAG2, LILRB1, SMR3B, BRD8, CKAP4, ESM1, PTP4A3, WIF1, ANXA10, POLG2, RNF139, DCTN3, GPN1, RRAS2,
PHLDA1, TBC1D9, DICER1, SIRT3, ANGPTL2, LPAR3, NUP62, SLC7A11, TMEFF2, KIF4A, PART1, KLK13, SND1, BBC3, DKK3, PDCD4, RBMX, ANGPTL3, UBE2S, SETD2, NRBP1, STOML2, FOXP3, GMNN, GAL,
DCTN4, ZNF639, IGF2-AS, IL23A, MED15, PTRH2, TRIT1, ATG16L1, ATG2B, PIWIL2, FBXW7, DDX60, NSUN5, DEPDC1B, CENPN, PBK, BEX4, RGMA, RAB25, GOPC, CEMIP, AHRR, INTS2, MMP25, GORASP1,
WNK1, GGCT, LPCAT1, NANOG, NAA25, CLPTM1L, UNC93B1, MAP1LC3B, CDCA3, NUF2, RASSF5, ATG10, ING5, MIEN1, WNT3A, N4BP2L1, SYT12, HTRA3, CYTOR, CTHRC1, LRG1, C6orf141, ADAMTS14, SIRPA, IL23R,
PLB1, GIMAP7, APOBEC3A, CTAG1A, RABL3, MALAT1, SMIM10L2A, FOXI2, MIRLET7C, MIRLET7D, MIR100, MIR10A, MIR122, MIR125A, MIR127, MIR134, MIR137, MIR145, MIR148A, MIR149, MIR155, MIR185, MIR205, MIR214, MIR223,
MIR29A, MIR29C, MIR301A, MIR34A, MIR99A, UNC13C, BECN2, MIR148B, MIR370, MIR196B, MIR378A, MIR4435-2HG, MIR31HG, MIR202, MIR499A, MIR486-1, MIR455, POU5F1P3, SMIM10L2B, POU5F1P4, LINC00273, MIR596, MIR650, CCR2, HOTAIR,
MIR1246, SOX21-AS1, MIR1269B, CASC9, LOC102724560, LINC01232, TPTEP2-CSNK1E, STIN2-VNTR

Disease: Lip and Oral Cavity Carcinoma
UMLS: C0220641
